# PROSC

Organism: Homo sapiens
Source: miEAA, NPInter mature

microRNAs (5):
hsa-miR-149-3p, hsa-miR-541-3p, hsa-miR-197-3p, hsa-miR-25-3p, hsa-miR-1226-3p
